Organism: Homo sapiens
Source: Rat Genome Database Pathway Ontology annotations
Evidence codes: EXP inferred from experiment

Genes annotated directly: EXP from SMPDB (14):
CPT1A, HADHA, ACADSB, ACADVL, ECHS1, ACADS, ACAT1, CPT2, GCDH, ACAA2, ACSL1, ACADL, HADHB, ACADM

Pathway: trifunctional protein deficiency pathway
Trifunctional protein deficiency is caused by alteration in the fatty acid beta degradation pathway. Specifically, mutations in the alpha and beta subunits of the mitochondrial enzyme that catalyzes the last three steps, have been linked to this inherited metabolic condition.
Identifier: PW:0001627
Parent terms: is a inborn error of lipid metabolism pathway
